Organism: Caenorhabditis elegans
Source: Alliance of Genome Resources disease annotations
Evidence codes: IEA electronic annotation

Associated genes (1):
- gsa-1 (Guanine nucleotide-binding protein G(s) subunit alpha): implicated via orthology, IEA based on GNAS (Hsa)

Disease: ACTH-independent macronodular adrenal hyperplasia 1
An ACTH-independent macronodular adrenal hyperplasia that has material basis in somatic mutation in the GNAS gene on chromosome 20q13.32.
Identifier: DOID:0111623
Synonyms: ACTH-independent adrenal Cushing syndrome, somatic; ACTH-independent Cushing syndrome; ACTH-independent macronodular adrenocortical hyperplasia; adrenal Cushing syndrome, due to AIMAH; adrenocorticotropic hormone-independent macronodular adrenal hyperplasia; AIMAH
Parent terms: is a ACTH-independent macronodular adrenal hyperplasia; is a Cushing Syndrome
